# FLT3 Signaling

Organism: Rattus norvegicus
Source: Reactome, Enrichment Map gene sets
Note: members projected from human orthologs

Genes (14):
Akt3, Sos1, Pik3r1, Flt3, Foxo3, Pik3ca, Hras, Nras, Akt1, Gab2, Akt2, Kras, Grb10, Grb2

Identifier: 10187019
